Disease: agammaglobulinemia 3
Species: Homo sapiens
Database: Alliance of Genome Resources disease annotations
Description: An agammaglobulinemia that has material basis in homozygous mutation in the CD79A gene on chromosome 19q13.2.
Identifier: DOID:0081137
Synonyms: Agammaglobulinemia 3, Autosomal Recessive; AGAMMAGLOBULINEMIA, AUTOSOMAL RECESSIVE, DUE TO CD79A DEFECT; AGM3; CD79A-RELATED CONDITION
Parent terms: is a autosomal recessive disease; is a agammaglobulinemia
Evidence codes: IAGP association of genotype and phenotype

Associated genes (1):
- CD79A (CD79a molecule): implicated, IAGP
